Organism: Drosophila melanogaster
Source: FlyBase phenotype annotations (phenotypic class, or the anatomical structure affected)

Genes whose perturbation gives this phenotype (1):
- awd (abnormal wing discs): awd<j2A4> PMID:14630942

Phenotype: embryonic dorsal group branch
